Organism: Homo sapiens
Source: Human Phenotype Ontology gene annotations

Genes in whose patients this phenotype was looked for and not seen (2):
- ATP6V1B1 (ATPase H+ transporting V1 subunit B1): renal tubular acidosis, distal, 2, with progressive sensorineural hearing loss (OMIM:267300, 0/6)
- NEUROG3 (neurogenin 3): congenital malabsorptive diarrhea 4 (OMIM:610370, 0/1)

Further genes annotated to more specific terms (6):
- ATP5F1D (ATP synthase F1 subunit delta)
- HMGCL (3-hydroxy-3-methylglutaryl-CoA lyase)
- IVD (isovaleryl-CoA dehydrogenase)
- MMAA (metabolism of cobalamin associated A)
- MRPL3 (mitochondrial ribosomal protein L3)
- PNPLA8 (patatin like domain 8, phospholipase A2)

Phenotype: Abnormal serum anion gap
Any deviation from the normal value of the serum anion gap, which is calculated from the electrolytes measured in the chemical laboratory, is defined as the sum of serum chloride and bicarbonate concentrations subtracted from the serum sodium concentration.
Identifier: HP:0031961
Parent terms: is a Abnormality of acid-base homeostasis
Child terms with annotated genes: Elevated serum anion gap (6)
